tRNA-specific adenosine deaminase activity
Canis lupus familiaris, Gene Ontology annotations

Catalysis of the reaction: adenosine + H2O = inosine + NH4+, in a tRNA molecule.

Identifier: GO:0008251
Synonyms: tRNA-adenosine deaminase activity
Parent terms: is a adenosine deaminase activity; is a catalytic activity, acting on a tRNA
Child terms with annotated genes: tRNA-specific adenosine-37 deaminase activity (1); tRNA-specific adenosine-34 deaminase activity (1)
Aspect: molecular function
Evidence codes: IBA biological aspect of ancestor; IEA electronic annotation

Genes annotated directly (2):
- ADAD2 (adenosine deaminase domain containing 2): enables, IEA
- ADAT2 (adenosine deaminase tRNA specific 2): enables, IEA

Genes annotated directly: enables, IBA; IEA (5):
ADARB1, ADAT1, ADAD1, ADAR, ADARB2
